# aging variant

Organism: Caenorhabditis elegans
Source: WormBase phenotype annotations

Any variation in an organism's decline over time from its optimal fertility and viability compared to control animals.

Genes whose perturbation gives this phenotype (45):
- 21ur-14273 (ncRNA): (allele) WBPaper00045724
- acs-20 (long-chain-fatty-acid--CoA ligase): (RNAi) WBPaper00038430
- age-1 (Phosphatidylinositol 3-kinase age-1): (allele) WBPaper00038523
- bar-1 (Beta-catenin/armadillo-related protein 1): (RNAi) WBPaper00038430
- cua-1 (P-type Cu(+) transporter): (RNAi) WBPaper00038430
- cyp-13A4 (Putative cytochrome P450 CYP13A4): (RNAi) WBPaper00038430
- daf-16 (Forkhead box protein O): (RNAi) WBPaper00038430
- daf-2 (Insulin-like receptor subunit beta;Protein kinase domain-containing protein;receptor protein-tyrosine kinase): (allele) WBPaper00001837
- daf-9 (3-ketosteroid oxygenase;Cytochrome P450): (allele) WBPaper00045724
- elk-2 (ELK transcription factor homolog): (RNAi) WBPaper00065841
- exc-14 (RING-type domain-containing protein): (RNAi) WBPaper00038430
- F53E2.2 (Actin-depolymerizing factor 1): (RNAi) WBPaper00038430
- gbb-1 (G-protein coupled receptors family 3 profile domain-containing protein;Gamma-aminobutyric acid type B receptor subunit 1): (allele) WBPaper00055157
- gcy-8 (Receptor-type guanylate cyclase gcy-8): (allele) WBPaper00059582
- gei-3 (HMG box domain-containing protein): (RNAi) WBPaper00065841
- hgap-2 (Ral GTPase-activating protein subunit alpha/beta N-terminal domain-containing protein;Rap-GAP domain-containing protein): (RNAi) WBPaper00038430
- hsf-1 (Heat shock transcription factor hsf-1): (RNAi) WBPaper00005342
- kat-1 (Acetyl-CoA acetyltransferase homolog, mitochondrial): (RNAi) WBPaper00037688
- kin-4 (non-specific serine/threonine protein kinase): (allele) WBPaper00056219; (RNAi) WBPaper00056219
- lin-1 (ETS domain-containing protein): (RNAi) WBPaper00065841
- lmd-3 (LysM domain-containing protein;Oxidation resistance protein 1): (allele) WBPaper00045309
- lsy-2 (Zinc finger protein lsy-2): (RNAi) WBPaper00065841
- mag-1 (Protein mago nashi homolog): (RNAi) WBPaper00038430
- mef-2 (MEF2 transcription factor homolog): (RNAi) WBPaper00065841
- mev-1 (Succinate dehydrogenase cytochrome b560 subunit, mitochondrial): (allele) WBPaper00045266
- nhr-8 (Nuclear hormone receptor family member nhr-8): (allele) WBPaper00045724
- npr-28 (G-protein coupled receptors family 1 profile domain-containing protein): (RNAi) WBPaper00053333
- pals-22 (Retrotrans_gag domain-containing protein): (RNAi) WBPaper00038430
- phm-2 (Pharyngeal muscle protein 2): (allele) WBPaper00038523
- pkc-1 (Protein kinase C;Protein kinase C-like 1B): (allele) WBPaper00040215
- prdx-2 (Peroxiredoxin prdx-2): (allele) WBPaper00032399
- ptr-23 (SSD domain-containing protein): (RNAi) WBPaper00038430
- raga-1 (GTP-binding protein): (allele) WBPaper00036348
- rsks-1 (Ribosomal protein S6 kinase beta): (allele) WBPaper00036348
- sacm-1L (Phosphatidylinositol-3-phosphatase SAC1): (RNAi) WBPaper00038430
- shc-1 (SHC-transforming protein homolog 1): (allele) WBPaper00032241
- T24F1.10: (allele) WBPaper00036348
- tbc-7 (Rab-GAP TBC domain-containing protein;TLDc domain-containing protein): (RNAi) WBPaper00038430
- tlf-1 (TATA box-binding protein-like 1): (RNAi) WBPaper00038430
- top-1 (DNA topoisomerase 1): (RNAi) WBPaper00038430
- unc-60 (Actin-depolymerizing factor 2): (RNAi) WBPaper00038430
- vps-33.1 (Vacuolar protein sorting-associated protein 33A): (RNAi) WBPaper00038430
- wip-1 (WH2 domain-containing protein): (RNAi) WBPaper00038430
- wrn-1 (ATP-dependent helicase wrn-1): (RNAi) WBPaper00024206
- ztf-28 (C2H2-type domain-containing protein): (RNAi) WBPaper00065841

Further genes annotated to more specific terms (10):
- tdo-2 (Tryptophan 2,3-dioxygenase)
- sma-9 (Transcription factor sma-9)
- ZK1290.18 (ncRNA)
- daf-18 (Phosphatidylinositol 3,4,5-trisphosphate 3-phosphatase and dual-specificity protein phosphatase daf-18)
- tph-1 (Biopterin-dependent aromatic amino acid hydroxylase family profile domain-containing protein)
- eat-2 (Neuronal acetylcholine receptor subunit eat-2)
- E03H4.8 (COPA/B second beta-propeller domain-containing protein)
- rgba-1 (Defensin-like protein)
- cyb-3 (G2/mitotic-specific cyclin-B3)
- smc-4 (Structural maintenance of chromosomes protein 4)

Identifier: WBPhenotype:0001739
Parent terms: is a organism physiology phenotype
Child terms with annotated genes: organ senescence variant (5); reproductive longevity extended (5); reproductive longevity shortened (5); male reproductive longevity extended (2)
